Organism: Mus musculus
Source: Enrichr library Allen Brain Atlas
Set type: genes expressed above or below the brain average in a brain structure
Resource: http://www.brain-map.org/

Up-regulated or higher (301):
Sirt5, Retsat, Wee2, Bpifb6, C1ql4, Cd48, Vac14, Tmem80, Tnn, Ly6g6d, Galr2, Syt15, Gsdme, Slc7a2, Letmd1, Dhx34, Lrrc10, Hsf2bp, Stat2, Mrps35, Tmprss3, Ubqlnl, Crppa, Allc, Gnmt,
Tsc22d4, Mrpl39, Pram1, Sdr39u1, Gsdmd, Cox10, Spdya, Ublcp1, Gcnt1, Flt4, Muc6, Ubxn8, Bank1, Atad2b, Cidea, Wdr46, Prmt3, Atpsckmt, Tsc2, Kcnh6, Adam9, Sema7a, Zzef1, Cnn1, Mogs,
Trim39, Nfkbie, Dnajc24, Rpa2, Kcnj14, Abcc12, Sebox, Map3k11, Selenbp1, Ppl, Serpini2, Rasl10a, Fzd1, Gngt2, Tob2, Zbtb25, Tnfsf14, Stk31, Tmem125, Nt5c1b, Itgb4, Macrod1, Gstm3, Ccdc116, Snx20,
Adgrg7, Lims1, Emilin2, Lrba, Hes7, Emilin3, Gsta3, Klhl15, Mrap2, Mnat1, Plxna3, Gdap2, Fkbp11, Pomc, Slc45a3, Gmnn, Lrsam1, Ikbkb, Sgca, Popdc3, Adat1, Rnase4, Vars1, Slc33a1, Ldhc,
Shroom1, Lsm4, Plin4, Mepe, Nxnl2, Hoxb13, Ythdf2, Rraga, Icam4, Itga3, Arrdc3, Atp5pf, Uba1, Slc7a10, Dbx1, Il1rl1, Abcc2, Sack1b, Snx8, Hmox1, Mpv17l2, Ndufb4, Rab8a, Cblif, Ankrd28,
Slc2a5, Col14a1, Tfb1m, Slc9a1, Mrpl12, Vipr2, Tbc1d21, Ca1, Glra4, Arrdc5, Or52b4, Siah3, Btf3l4, Stc1, Tigd3, Paqr8, Pdcd11, Blmh, Ano4, Caskin2, Wdr41, Tmem219, Pcyox1l, S100a14, Colec10,
Dlgap5, Ywhaq, Asb12, Fbxo2, Mtrr, Galk1, P2ry10, Ppp4r1, Spsb2, Nubp1, Dbp, Trim47, Kcnq4, Dis3, Zscan21, Fes, Ywhaz, Pgr, Kdm2b, Myc, Ttll9, C19ORF81, Zfp750, Pglyrp2, Spp1,
Bpi, Cd200r1, Edn3, Rangap1, Tmigd1, Samd11, Mkrn1, Cdc42ep1, Gtf3c5, Tatdn1, Gja3, Ppih, Flt1, Aqp9, Katnip, Ttn, Nod1, CCL3L3, Neurog1, Gfi1, Scp2, Adamdec1, Cass4, Samd3, Lmo1,
Kat2b, Enox2, Bhlha9, Ccn4, Slc38a2, Cdcp2, Atp2a3, Papln, Klhl24, Tsfm, Sigmar1, Spata16, Rnaseh2a, Adamtsl5, Erp27, Kctd15, Higd1c, Gabrp, Nudt7, P2ry2, ZNF790, Gpaa1, Isg15, Als2cl, Casr,
Mto1, Pnpla2, Creb3l1, Taf6l, Pip, Clpb, Afm, Arhgap4, Dhrs3, Steap4, Ctxn2, Retreg1, Lmo2, Zdhhc19, Zzz3, Pigv, Alkbh4, Exoc2, Aen, Prokr2, Topbp1, G0s2, Rrp12, Tmem38b, Hsd17b2,
Tut4, Lrfn3, Mfsd6l, Tmem229a, TPD52L3, Fam89b, Acsm5, Wdr5b, Slc11a2, Rps6ka6, Cdv3, Thumpd1, C11ORF53, Or52d1, Vsig10l, Coq7, S100b, Hes6, Dsg3, Rhog, Zfand2a, Erich1, Xirp2, Abhd11, Fgd6,
C15ORF39, Acoxl, KIAA1614, Gpr143, Gjb1, Or51i1, TAS2R60, Msln, Nfatc2, Zfp296, P2rx3, Slc4a9, Rpap1, Itpripl1, Dtymk, Ythdf3, Rassf6, Hs3st1, Slc6a9, Styxl1, Surf2, Cd302, Lysmd1, Cntn6, Cox16,
Ndufab1

Down-regulated or lower (300):
Abcc4, Acp3, Actl9, Acvr2b, Adam18, Adamts20, Adamtsl1, Adap2, Adgrd1, Adsl, Ajap1, Ak7, Alg3, Alox12, Anxa1, Ap1s3, Arglu1, Armc10, Armc2, As3mt, Atp13a1, Awat1, B4galt4, Barx2, Baz1a,
Bbx, C11ORF91, C12ORF57, C16ORF96, C17ORF97, C17ORF98, C1ORF95, C1QTNF9B, C2ORF49, C6ORF15, C8g, C8ORF76, C9ORF117, Cbr4, Ccdc138, Ccdc90b, Cd3d, Cd53, Cd84, Cdc6, Cenpp, Chchd4, Cip2a, Clmn, Cnot8,
Commd1, Cpne2, Cryl1, Csnk2a2, Cstf3, Ctla4, CTRB2, Ctsg, Cxcr1, Cyld, CYP4F2, Cyyr1, Dclre1a, Dctn4, Ddx6, Dennd4c, Dlg5, Dlk2, Dnajb13, Dtl, Dus4l, Dydc2, Dzip3, Ecm2, Edn1,
Egln1, Epha2, Erbin, Ercc8, Ero1a, Esr2, Evx2, Eya2, Fam110d, Fam167a, Fam174a, Fam181b, Fam53c, Fbxl19, Fcgbp, Fgf13, Filip1l, Fktn, Flrt3, Flvcr1, Fmn1, Foxc1, Frat2, Fshr, Fstl4,
Fxyd3, Gal3st3, Garin1b, Garnl3, Gins2, Gipr, Gkn2, Gnb4, Gnrhr, Golga2, Gpa33, Gpr20, Gpr35, Grem2, Grip1, Grtp1, Gys2, Hacl2, Harbi1, Hfm1, Hpcal4, Hps1, Hpse2, Hs1bp3, Hyou1,
Il17re, Il18, Il1rap, Il5ra, INS, Isx, Itga11, Itgbl1, Jpt2, Kat2a, Kctd12, Kctd14, Kctd20, Kdm2a, Kdm6a, Khsrp, Kl, Klf6, Kmt5b, Krt18, L3mbtl3, Lamc2, Lcmt2, Leo1, Lmtk3,
LOC102288414, Lpar5, Lrrc8b, Lrrtm2, Ltbp2, Lyg2, Lypd4, Lypd5, Lzic, Marveld1, Mettl8, Mmd, Mpp7, Mpped2, MRGPRX4, Mro, Mrpl14, Mthfd2l, Mtrf1l, Myo3a, Nccrp1, Ndp, Neb, Nhej1, Nhlrc2,
Nipal2, Nlrp2, Nmral1, Nmu, Noc4l, Nop58, Npas2, Npff, Npnt, Nrarp, Nt5c2, Nt5m, Or1q1, Or2t6, Or4d6, OR5J2, Or6a2, Osgep, Osr2, Otor, Otud4, P2ry1, Paqr3, Paqr6, Pcdhga3,
Pdx1, Pear1, Pgc, Pgk2, Piwil4, Pkp4, Plekha4, Pnma2, Ppp1r11, Ppy, Prdm14, Prkg2, Prss57, Prss58, Psme1, Psme3ip1, Ptpra, Rab3d, Rasal3, Rc3h1, Recql4, REG1B, Rfx6, Rgs12, Ripk2,
Ripor2, Rnf169, Rnf215, Rnf41, Rnft1, Rnh1, Rprm, Rpusd3, Rs1, Rybp, Sar1a, Sardh, Sash3, Scml4, Scnn1a, Sec24d, Selenon, Sema4c, Serp2, Serpina7, Setx, Sh2d6, Sh2d7, Shox2, Slc1a3,
Slc22a16, Slc26a7, Slc39a1, Slc46a2, Slc5a9, Slc66a1, Slc67a1, Slco2a1, Slco2b1, SLCO6A1, Smagp, Smurf2, Snai3, Snrpd1, Snx30, Snx31, Snx33, Spam1, Spg21, Sphk2, Spmap2l, Spz1, Srek1, Srsf7, Ss18,
Stag3, STRA13, Tceanc, Terb1, Tex28, Themis, Tlr3, Tmem217, Tmem82, Tmprss11e, Tph1, Trim14, Trim40, Ttpa, Uchl5, Unc5d, Washc4, Wnt16, Zbtb37, Zfp2, Zfp551, Zfp865, Zkscan17, ZNF7, ZNF91

Gene list: r4 part of medial paralemniscal nucleus
